Compound: 2-ENE-VALPROATE
Species: Homo sapiens
Database: DGIdb

Targets (11):
- HDAC2 (histone deacetylase 2): DTC
- HDAC7 (histone deacetylase 7): DTC
- HDAC4 (histone deacetylase 4): DTC
- HDAC8 (histone deacetylase 8): DTC
- HDAC3 (histone deacetylase 3): DTC
- HDAC10 (histone deacetylase 10): DTC
- HDAC9 (histone deacetylase 9): DTC
- HDAC1 (histone deacetylase 1): DTC
- HDAC11 (histone deacetylase 11): DTC
- HDAC6 (histone deacetylase 6): DTC
- HDAC5 (histone deacetylase 5): DTC
